# regulation of glucose transmembrane transport (GO:0010827)

Organism: Homo sapiens
Source: miEAA, GO Annotations indirect mature

microRNAs (177):
hsa-miR-3650, hsa-miR-31-5p, hsa-miR-1228-5p, hsa-miR-340-5p, hsa-let-7b-5p, hsa-miR-4455, hsa-miR-4768-3p, hsa-miR-4516, hsa-miR-500a-5p, hsa-miR-8057, hsa-miR-764, hsa-miR-4257, hsa-miR-3180-5p, hsa-miR-6868-3p, hsa-miR-574-5p, hsa-miR-215-5p, hsa-miR-5703, hsa-let-7e-5p, hsa-miR-301a-5p, hsa-miR-301b-5p, hsa-miR-4731-5p, hsa-miR-5704, hsa-miR-26b-5p, hsa-miR-526b-3p, hsa-miR-1299,
hsa-miR-3190-5p, hsa-miR-4718, hsa-miR-192-5p, hsa-miR-4659b-3p, hsa-miR-3187-5p, hsa-miR-130b-5p, hsa-miR-8062, hsa-miR-4796-3p, hsa-miR-6128, hsa-miR-4284, hsa-miR-605-3p, hsa-miR-4314, hsa-miR-17-5p, hsa-miR-4802-3p, hsa-miR-124-3p, hsa-miR-132-3p, hsa-miR-125a-3p, hsa-miR-612, hsa-miR-520c-5p, hsa-miR-24-3p, hsa-miR-6778-3p, hsa-miR-4464, hsa-miR-1295a, hsa-miR-519b-5p, hsa-miR-525-5p,
hsa-miR-4434, hsa-miR-488-5p, hsa-miR-4782-5p, hsa-miR-4531, hsa-miR-4305, hsa-miR-3934-5p, hsa-miR-6804-3p, hsa-miR-4659a-3p, hsa-miR-3667-3p, hsa-miR-1224-3p, hsa-miR-6821-3p, hsa-miR-4748, hsa-miR-1285-3p, hsa-miR-516b-5p, hsa-miR-4778-3p, hsa-miR-4999-5p, hsa-miR-519a-5p, hsa-miR-890, hsa-miR-8485, hsa-miR-106a-5p, hsa-miR-3202, hsa-miR-186-3p, hsa-miR-1237-3p, hsa-miR-875-3p, hsa-miR-5706,
hsa-miR-96-5p, hsa-miR-6860, hsa-miR-216b-3p, hsa-miR-6771-3p, hsa-miR-5589-5p, hsa-miR-6124, hsa-miR-584-3p, hsa-miR-6875-3p, hsa-miR-4755-3p, hsa-miR-300, hsa-miR-5692a, hsa-miR-3130-3p, hsa-miR-20a-5p, hsa-miR-6867-5p, hsa-miR-4486, hsa-miR-877-3p, hsa-miR-33a-5p, hsa-miR-6881-3p, hsa-miR-3941, hsa-miR-518f-5p, hsa-miR-500a-3p, hsa-miR-106b-5p, hsa-miR-150-5p, hsa-miR-378g, hsa-miR-5189-5p,
hsa-miR-6849-3p, hsa-miR-619-5p, hsa-miR-329-3p, hsa-miR-603, hsa-miR-1827, hsa-miR-6780a-3p, hsa-miR-6770-5p, hsa-miR-6808-5p, hsa-miR-5000-5p, hsa-miR-519d-3p, hsa-miR-4433a-3p, hsa-miR-6833-5p, hsa-miR-518d-5p, hsa-miR-345-5p, hsa-miR-520a-5p, hsa-miR-15a-3p, hsa-miR-1261, hsa-miR-522-5p, hsa-miR-523-5p, hsa-miR-501-5p, hsa-miR-1537-5p, hsa-miR-7-1-3p, hsa-miR-381-3p, hsa-miR-5590-3p, hsa-miR-548s,
hsa-miR-4717-5p, hsa-miR-940, hsa-miR-4742-3p, hsa-miR-7-2-3p, hsa-miR-335-5p, hsa-miR-4753-3p, hsa-miR-1248, hsa-miR-493-3p, hsa-miR-519c-5p, hsa-miR-4777-5p, hsa-miR-6734-3p, hsa-miR-5579-5p, hsa-miR-3065-5p, hsa-miR-4657, hsa-miR-4293, hsa-miR-4786-5p, hsa-miR-6506-5p, hsa-miR-6893-5p, hsa-miR-299-3p, hsa-miR-6809-3p, hsa-miR-3609, hsa-miR-378a-5p, hsa-miR-142-5p, hsa-miR-219a-5p, hsa-miR-548az-5p,
hsa-miR-3190-3p, hsa-miR-4491, hsa-miR-548t-5p, hsa-miR-526a-5p, hsa-miR-6765-3p, hsa-miR-6074, hsa-miR-3148, hsa-miR-4533, hsa-miR-3614-5p, hsa-miR-20b-5p, hsa-miR-5089-5p, hsa-miR-548ah-5p, hsa-miR-212-3p, hsa-miR-518e-5p, hsa-miR-548av-3p, hsa-miR-4722-5p, hsa-miR-93-5p, hsa-miR-184, hsa-miR-3926, hsa-miR-3692-5p, hsa-miR-640, hsa-miR-6847-5p, hsa-miR-4277, hsa-miR-627-3p, hsa-miR-362-3p,
hsa-miR-6790-3p, hsa-miR-576-3p
